Organism: Homo sapiens
Source: ChEA3 tissue library, other lower GI
Content: genes co-expressed with the factor in samples of this tissue

Co-expressed genes (300):
SOX12, MRC2, WIZ, EHD2, CLIP3, SSC5D, BASP1, HSPB6, SCARF2, LOXL1, CD276, FBXL7, TSHZ1, TCF7L1, GLIS2, EFEMP2, PIP5K1C, FKBP10, CD99L2, CTIF, TWIST2, MAMLD1, ZBED3, SLC6A9, ZNF358,
VASN, ZBTB4, GLI2, PLBD2, PCGF2, PIK3R2, CKAP4, NFIX, HLX, ZFP36L1, LTBP3, GPC1, ZYX, RASL11B, PRR12, MAP1A, BGN, COL5A1, AHDC1, DBN1, FBLN1, SV2A, PCOLCE, PLD3, MXD4,
NCOR2, TGFB1, NXN, P3H1, NR2F2, CD248, HCN2, GPSM1, ZNF362, ADAMTS7, MARK4, FBLN5, HNRNPUL1, LRP3, SSBP3, CDC42EP1, MID1IP1, FSCN1, GNA12, ADRA1D, MFAP4, ZNF618, GPX8, SST, MXRA8,
TBL1X, CREB3L2, MARVELD1, SLC2A4RG, MEIS3, NALF1, MASP1, PLPPR2, CRTAP, CAP2, SCAF1, LIX1L, TCF3, RNF182, SIGMAR1, FOXRED2, B4GALT2, REEP2, COL1A1, RP11-989E6.13, IRX2, SETD1B, MAGED1, ZNF703, BCL9L,
CBX6, CHPF2, XXYLT1, PACS1, RP11-411B10.5, SLC22A17, SLC16A2, GRINA, CUX1, CERCAM, TSPAN5, ZCCHC24, KHSRP, IER5L, AC092638.2, DLGAP4, FGD1, SH3GL1, LOXL2, ZNF579, DUSP7, BIRC8, MMP2, CRTC3, WFS1,
PTMS, BCORL1, KDELR3, RASD2, LRRC8A, PCDHGB6, OLFML2A, S1PR3, ATN1, MEGF8, GPR161, TM9SF4, SYDE1, AEBP1, NUMBL, CARM1, GRIN2D, NACC1, PCDHGB4, OSR2, ULK1, MTSS2, ZFAND3, ZNF469, NFIC,
SEPTIN9, CAPZB, CHPF, SLC39A13, MRTFA, RNF24, FADS2, GLIS1, C6orf89, COL6A1, FOXL2, GNAI2, FGF23, GS1-184P14.2, TIMP2, CALD1, HIC1, VEGFB, GIT1, PRKACA, MRGPRF, FAM53A, ANTXR1, SETD1A, CBS,
ZBTB7A, B3GNT9, CDK16, IGFBP4, PSG5, VAX2, TULP3, CCNQP2, RSPO1, EVI5L, EPB41L1, PEAR1, ADGRL1, RP11-361A23.3, SPPL3, SERPINH1, WNT5B, CIC, NTF4, MAPK7, MXRA7, ADGRA2, KRT10, GORASP2, FAM43A,
CNNM1, ZC3H4, TEAD3, C11orf87, BMP1, TGFBI, CHST2, ECE1, RP11-339B21.8, LTBP2, NID1, SLC1A5, CYB5R3, SHISA4, CTF1, CD99, STXBP1, MKX, CFL1P4, RP11-1348G14.6, RP11-730A19.9, ADM2, PLXNA1, TAF6, PLOD1,
ZCCHC3, TSPAN9, CTB-88F18.3, DVL2, PXDN, KRABD3, DAGLA, ZDHHC8, C14orf132, SDC3, FZD2, RP11-355K23B.1, CYP2F2P, SERINC4, ENTREP3, PDGFRB, ARSI, KIF26A, SPOCK1, ALDH1L2, ELK1, PDLIM7, PHGDH, CCNQP3, CIZ1,
ZNF319, EDA2R, CASKIN1, MECP2, MFAP2, LRRC3C, SKI, LIMK1, CCBE1, MBOAT7, ZNF865, MYADM, ADRA2C, CCDC92, MFGE8, SPMAP2L, MOB3A, PPM1AP1, DPY19L2P5, TMEM200B, BOK, RP11-636N17.1, SCYL1, ZNF777, NCKAP5L,
BIN2P2, PTK7, NT5DC2, MAP6, SAMD14, ARHGAP23, BTBD2, TMEM8B, ARHGEF40, SLC4A3, ARHGAP6, TNRC18, LYNX1, SCUBE2, COL14A1, NLGN2, OAF, ACTN1, AXL, NAGLU, RTL5, HOXD9, SIX5, ZNF580, LSM12

Transcription factor: ZNF503 (zinc finger protein 503)
